ZBTB24 (zinc finger and BTB domain containing 24)
Homo sapiens, ChEA3 tissue library, ovary

Content: genes co-expressed with the factor in samples of this tissue

Co-expressed genes (300):
RP11-174F8.1, SAPCD2P1, CICP17, TUBB8B, WFIKKN2, RP11-973N13.2, ZNF629, FYB1, MEIS3, TUBAP1, NUS1P3, CLRN1, RP11-307E17.11, CHCHD3P3, RNF4, GIMAP6, HNRNPA1P33, ARID3C, HNRNPA1P60, MKRN2OS, RP13-26D14.2, SCRT2, TTC9B, CHCHD2P2, CACNG3,
SOX9, RP11-383J24.2, RP11-432M8.3, ARSLP1, NAXE, IGKV3D-31, RP11-476I15.6, NECTIN1, RP11-274J2.1, RP11-1348G14.7, AIFM3, RP11-321E2.9, CFAP58, CROCCP4, IGLVIVOR22-2, RP11-321E2.8, AC005014.5, PRKXP1, GOLGA6L11P, RP11-8L18.3, CILK1, CPNE2, BOLA3P3, MAP4K5, LINGO1,
CYP4F24P, RBP2, RPL29P24, PRKCG, HBM, AC009133.23, RAB1A, CTC-273B12.7, KNCN, CIBAR1P1, RP11-646I6.3, PHF21B, GOLM2P1, HNRNPA1P39, WDR38, RP11-432M8.4, GSTT2, ELOVL6, RP11-330M2.4, RP11-598O12.1, CYLC2, METTL15, RP11-321E2.2, CTC-559E9.9, ATP6V0A2,
IGHV3OR15-7, RP11-467J12.3, SP2, MBTD1, PDPK2P, DNAAF3, TCF20, RP11-15J10.8, RP11-347H15.6, GP5, EFL1P1, RP11-64B16.2, RP11-104G3.7, RHBDL2, KCNK10, WTIP, EPHB3, INSM2, SALL4P2, RPS27P26, ISLR2, RP11-511P7.4, HNRNPA1P7, PMF1-BGLAP, PGBD5,
RP11-876N24.1, AC097374.2, TFAP2D, SLC25A38P1, PRDM11, LDHBP1, RND2, ARL4AP2, TPGS1, IRX6, RARRES2P4, RHBDF2, GPX6, UBP1, POLM, SLC2A10, AURKC, RP13-580B18.2, HLA-G, AC130360.8, RP11-432M8.9, H2AC15, COX5BP3, SNX25, RP11-191H23.1,
RP11-139E19.2, GOLGA6L17P, EDF1, SUSD1, ZNF17, TSSK6, FAM78A, RP11-565P22.6, SIM2, LCN12, CC2D1B, ANO7, DRD4, CIPC, PATL2, PLIN5, SDHAF1, LRRD1, RPL17P1, SULT4A1, AC009299.5, CA7, AF146191.1, SCRG1, RANBP1,
AMER1, TTC22, RBM43P1, KB-1205A7.1, ARMC2, PMS2P7, CNTFR, RP11-365H23.1, HUNK, EMILIN3, UNC45B, CCSER2, PRSS46P, TET1, SEZ6L, ARHGEF1, CILP, KRT8P37, TMCC2, ACTL6B, MON1A, MTCO1P40, RP11-428L21.2, LRRC75B, CD244,
RABGAP1L, E2F8, DDX43, RTBDN, SEC24B, CCDC22, RP4-551E13.2, BTN2A2, RP4-796I17.5, SPIRE1, AC096582.8, IGSF9B, SEC61A2, CHST8, DEFA1, H2AC14, EIF2B4, TLCD3B, CICP16, RP4-756H11.4, IKBKGP1, ALG10, DENND1B, CRIPTOP5, ZSCAN2,
AC093724.2, RP11-112L18.1, DSTNP2, SUV39H2, CHADL, RP11-214O14.1, CCDC107, TAOK2, POU5F1P3, MYBBP1A, SRRM3, GRAMD4P8, KRT83, ADAMTS16, RPS18P1, CTC-459F4.6, MEGF11, SETD2, CHST5, AC109631.1, DZIP1L, FANCM, VPS37A, PCDHGB2, HRK,
SOWAHA, SCHIP1, MTCO2P19, H3P4, HNRNPA1P50, HS6ST3, AARS2, RP11-700F16.2, CREG2, NXPH3, EIF3LP2, RNF166, HSPA1B, PNMA6B, PILRB, NEK8, PPP1R12C, LA16C-60H5.7, EPHA10, WSCD1, IGDCC3, RP13-685P2.8, NINJ2, SNCAIP, CPSF6,
RP5-1057J7.1, GABRB3, GUSBP3, LRCH3, E2F3P1, TMEM108, CTD-3236F5.1, RPS26P13, MTND6P5, CEACAMP10, DNAH14, ZNF510, SAP130, PCDHA2, MAPK11, MTND5P29, NOD1, MARCHF6, OLFM1, KCNH2, RPL7P41, C10orf53, RP11-8L18.2, TEX2, SYT17,
ARL11, MTURN, RP11-1023L17.2, KIF4A, CDH7, CYP4F11, CCNC, DGKE, PCDHA8, ITGA1, PPIAP25, RPP38, KCNJ11, AC019181.3, TCF15, ACY3, DUSP23, AGAP12P, EPHB6, ATXN2, PSG4, NCOR1, RP11-175B9.2, SNX18P9, RP11-501C14.9
